Organism: Rattus norvegicus
Source: Rat Genome Database disease ontology annotations
Evidence codes: ISO sequence orthology

Genes annotated directly (1):
- Trak1 (trafficking kinesin protein 1): ISO from OMIM; ISO from ClinVar PMID:25741868

Disease: developmental and epileptic encephalopathy 68
A developmental and epileptic encephalopathy characterized by progressive development of seizures starting in infancy, developmental delay, axial hypotonia, spasticity of the limbs, clonus, and cortical atrophy that has material basis in homozygous or compound heterozygous mutation in the TRAK1 gene on chromosome 3p22.1.
Identifier: DOID:0112204
Synonyms: DEE68; early infantile epileptic encephalopathy 68; EIEE68; TRAK1-RELATED CONDITION
Parent terms: is a early infantile epileptic encephalopathy; is a autosomal recessive disease; is a developmental and epileptic encephalopathy
